Organism: Mus musculus
Source: Alliance of Genome Resources curated wild-type expression
Aspect: anatomical structure

Genes expressed here (155):
- 8030497I03Rik: (TS28, RNA in situ)
- Aard (alanine and arginine rich domain containing protein): (TS28, RNA in situ)
- Actc1 (actin, alpha, cardiac muscle 1): (TS28, RNA in situ)
- Adamts16: (TS26, RNA in situ)
- Agtr1a: (TS27, RNA in situ) PMID:7731139
- Aktip: (TS26, RNA in situ)
- Aldh1l1: (TS28, RNA in situ) PMID:21386911; (TS28, RNA in situ)
- Aldh4a1: (TS26, RNA in situ)
- Aldh7a1: (TS26, RNA in situ)
- Aldh9a1: (TS28, RNA in situ)
- Aldoa: (TS26, RNA in situ)
- Anpep: (TS26, RNA in situ)
- Anxa13: (TS26, RNA in situ)
- Ap1m2: (TS28, RNA in situ); (TS26, RNA in situ)
- Arf6: (TS27, RNA in situ) PMID:21069828
- Arhgap24: (TS26, RNA in situ)
- Atp1b1: (TS26, RNA in situ)
- Atp6v1e1: (TS26, RNA in situ); (TS28, RNA in situ)
- Bax: (TS27, immunohistochemistry) PMID:22389723; (TS25, immunohistochemistry) PMID:22389723; 2 more
- Bcl2: (TS27, immunohistochemistry) PMID:22389723; (TS26, immunohistochemistry) PMID:22389723; 2 more
- Bicc1 (BicC family RNA binding protein 1): (TS28, immunohistochemistry) PMID:24594709
- Bmp7: (TS27, immunohistochemistry) PMID:20375015; (TS25, immunohistochemistry) PMID:20375015
- Bsnd: (TS28, RNA in situ)
- C1qbp: (TS28, RNA in situ)
- Ca15: (TS28, RNA in situ); (TS26, RNA in situ)
- Ca2: (TS28, RNA in situ); (TS26, RNA in situ)
- Ca4 (carbonic anhydrase 4): (TS26, RNA in situ)
- Calb1: (TS26, immunohistochemistry) PMID:7573491; (TS28, immunohistochemistry); 1 more
- Casr: (TS26, RNA in situ)
- Ccnd1: (TS28, RNA in situ)
- Cd2ap: (TS28, immunohistochemistry) PMID:10913159; (TS28, immunohistochemistry) PMID:18177421; 1 more
- Cdh1: (TS25, immunohistochemistry) PMID:9224674; (TS26, RNA in situ); 2 more
- Cdh11: (TS28, RNA in situ)
- Cgref1: (TS28, RNA in situ)
- Clcn5: (TS26, RNA in situ)
- Clcnka: (TS26, RNA in situ); (TS28, RNA in situ)
- Clcnkb: (TS28, RNA in situ); (TS26, RNA in situ)
- Cldn10: (TS26, RNA in situ)
- Cldn8: (TS26, RNA in situ)
- Clu: (TS26, RNA in situ); (TS28, RNA in situ)
- Col18a1: (TS28, RNA in situ)
- Coxfa4 (cytochrome c oxidase associated subunit FA4): (TS28, RNA in situ); (TS26, RNA in situ)
- Crim1: (TS28, knock-in reporter) PMID:17106887
- Crocc (ciliary rootlet coiled-coil, rootletin): (TS28, immunohistochemistry) PMID:12427867
- Ctnnb1: (TS28, RNA in situ)
- Cyp2j6: (TS28, immunohistochemistry) PMID:10364221
- Dab2: (TS26, RNA in situ)
- Dlst: (TS28, RNA in situ)
- Emb (embigin): (TS27, immunohistochemistry) PMID:41673303
- Enpp2: (TS26, RNA in situ)
- Eps8: (TS26, RNA in situ)
- Eps8l2: (TS26, RNA in situ)
- Extl3 (exostosin-like glycosyltransferase 3): (TS26, RNA in situ)
- Ezr: (TS26, RNA in situ)
- Fabp3: (TS26, RNA in situ)
- Fkbp10: (TS25, knock-in reporter) PMID:24777781
- Fxyd2: (TS28, RNA in situ); (TS26, RNA in situ)
- Gcsh: (TS26, RNA in situ)
- Got2: (TS26, RNA in situ)
- Gpi1: (TS26, RNA in situ)
- Hhex: (TS28, RNA in situ)
- Hint1: (TS28, RNA in situ) PMID:12748294
- Hnf4a: (TS28, RNA in situ)
- Itgb6: (TS25, RNA in situ) PMID:11095652
- Kank1: (TS28, RNA in situ); (TS26, RNA in situ)
- Kcnj1: (TS26, RNA in situ); (TS28, RNA in situ)
- Kcnj16: (TS26, RNA in situ)
- Kiss1r: (TS25, immunohistochemistry) PMID:20375015; (TS27, immunohistochemistry) PMID:20375015
- Lama5: (TS27, immunohistochemistry) PMID:19651211
- Lamb1: (TS28, RNA in situ)
- Lgals9 (lectin, galactose binding, soluble 9): (TS28, RNA in situ) PMID:9153289
- Lgmn: (TS28, immunohistochemistry) PMID:12775715
- Lig1: (TS28, RNA in situ)
- Lrp2: (TS26, RNA in situ); (TS28, RNA in situ)
- Mdk: (TS28, immunohistochemistry) PMID:8537330
- Me3: (TS28, RNA in situ)
- Mecom: (TS26, RNA in situ)
- Mif: (TS26, RNA in situ)
- Mt1: (TS26, RNA in situ); (TS28, RNA in situ)
- Ncoa4: (TS28, immunohistochemistry) PMID:20354146
- Nepn: (TS28, immunohistochemistry) PMID:16990280
- Nrm: (TS28, immunohistochemistry) PMID:28600179
- Pacsin2: (TS27, immunohistochemistry) PMID:23235565; (TS26, immunohistochemistry) PMID:23235565; 1 more
- Pde11a: (TS28, immunohistochemistry) PMID:33127481
- Pdha1: (TS26, RNA in situ)
- Pkd1: (TS28, knock-in reporter) PMID:11593033
- Pkd2: (TS28, immunohistochemistry) PMID:10409293; (TS28, immunohistochemistry) PMID:10770959; 1 more
- Plau: (TS26, RNA in situ)
- Plod2: (TS28, immunohistochemistry) PMID:16996725
- Pou3f3: (TS26, RNA in situ) PMID:17875669
- Prdx1: (TS26, RNA in situ)
- Ptger3: (TS28, RNA in situ) PMID:35037469
- Ptk2 (PTK2 protein tyrosine kinase 2): (TS28, immunohistochemistry) PMID:10417825
- Ptpn1: (TS28, immunohistochemistry) PMID:11832424
- Ptpn11: (TS28, immunohistochemistry) PMID:11832424
- Ptpn12: (TS28, immunohistochemistry) PMID:11832424
- Pxn: (TS28, immunohistochemistry) PMID:10417825
- Rbm47: (TS26, RNA in situ)
- Rhbg: (TS26, RNA in situ); (TS28, RNA in situ)
- S100g: (TS28, RNA in situ); (TS27, RNA in situ); 1 more
- Samd9l: (TS28, knock-in reporter) PMID:21412262
- Scnn1b: (TS28, RNA in situ)
- Scpep1: (TS28, immunohistochemistry) PMID:16461364
- Sdhd: (TS26, RNA in situ)
- Sema3c: (TS26, RNA in situ)
- Slc12a1: (TS26, RNA in situ)
- Slc12a3 (solute carrier family 12, member 3): (TS27, immunohistochemistry) PMID:33737325; (TS28, RNA in situ); 3 more
- Slc13a3: (TS25, RNA in situ)
- Slc16a12: (TS26, RNA in situ)
- Slc16a7: (TS28, RNA in situ); (TS26, RNA in situ)
- Slc17a3: (TS28, RNA in situ)
- Slc17a5: (TS25, immunohistochemistry) PMID:16023578; (TS28, immunohistochemistry) PMID:16023578
- Slc18a1: (TS26, RNA in situ)
- Slc19a1: (TS26, RNA in situ)
- Slc22a12: (TS26, RNA in situ)
- Slc22a19: (TS26, RNA in situ)
- Slc22a6: (TS26, RNA in situ)
- Slc23a2: (TS26, immunohistochemistry) PMID:22990596
- Slc25a3: (TS26, RNA in situ)
- Slc25a30: (TS28, RNA in situ); (TS26, RNA in situ)
- Slc25a44: (TS28, RNA in situ)
- Slc25a5: (TS28, RNA in situ); (TS26, RNA in situ)
- Slc2a2: (TS26, RNA in situ)
- Slc35b1: (TS28, RNA in situ); (TS26, RNA in situ)
- Slc38a3 (solute carrier family 38, member 3): (TS26, RNA in situ)
- Slc3a1: (TS26, RNA in situ)
- Slc43a2 (solute carrier family 43, member 2): (TS26, RNA in situ)
- Slc4a1: (TS26, RNA in situ)
- Slc4a4 (solute carrier family 4 (anion exchanger), member 4): (TS26, RNA in situ)
- Slc5a1: (TS28, RNA in situ); (TS26, RNA in situ)
- Slc5a3: (TS26, RNA in situ); (TS28, RNA in situ)
- Slc6a13: (TS28, RNA in situ); (TS28, RNA in situ) PMID:21386911; 1 more
- Slc6a15: (TS26, RNA in situ)
- Slc6a18: (TS26, RNA in situ)
- Slc8a1: (TS26, RNA in situ); (TS28, RNA in situ)
- Slc9a3: (TS26, RNA in situ)
- Slco1a6: (TS26, RNA in situ)
- Smad1 (SMAD family member 1): (TS27, immunohistochemistry) PMID:20375015; (TS25, immunohistochemistry) PMID:20375015
- Sorl1: (TS26, RNA in situ)
- Sort1: (TS26, RNA in situ)
- Sostdc1: (TS27, knock-in reporter) PMID:17943079; (TS26, RNA in situ)
- Spp1: (TS28, RNA in situ); (TS27, RNA in situ) PMID:3339096
- Steap2: (TS26, RNA in situ)
- Tinag: (TS26, RNA in situ)
- Tnnc1: (TS26, RNA in situ); (TS28, RNA in situ)
- Tpi1: (TS26, RNA in situ)
- Ube4b: (TS26, RNA in situ)
- Ugt2b34: (TS26, RNA in situ); (TS28, RNA in situ)
- Umod: (TS28, immunohistochemistry) PMID:17251353; (TS28, immunohistochemistry); 3 more
- Uqcrc1: (TS26, RNA in situ)
- Vdac1: (TS28, immunohistochemistry) PMID:19646951
- Vdr: (TS25, RNA in situ); (TS28, RNA in situ); 2 more
- Wnk1: (TS28, RNA in situ); (TS26, RNA in situ)
- Wnk4: (TS26, RNA in situ)
- Wwtr1: (TS28, immunohistochemistry) PMID:17251353

Further genes annotated to more specific terms (129):
- Traf7 (TNF receptor-associated factor 7)
- Gcnt1 (glucosaminyl (N-acetyl) transferase 1, core 2)
- Adamts5 (ADAM metallopeptidase with thrombospondin type 1 motif 5)
- Hoxa10 (homeobox A10)
- Clic6 (chloride intracellular channel 6)
- Myo15b (myosin XVB)
- Ing4 (inhibitor of growth family, member 4)
- Mtor (mechanistic target of rapamycin kinase)
- Hpgd (hydroxyprostaglandin dehydrogenase 15 (NAD))
- Hes5 (hes family bHLH transcription factor 5)
- Gm3134 (predicted gene 3134)
- Osr2 (odd-skipped related 2)
- Gpd1 (glycerol-3-phosphate dehydrogenase 1 (soluble))
- Calm2 (calmodulin 2)
- Gsn (gelsolin)
- Foxi1 (forkhead box I1)
- Myc (Myc proto-oncogene, bHLH transcription factor)
- Cldn6 (claudin 6)
- Ugt2b37 (UDP glucuronosyltransferase 2 family, polypeptide B37)
- Lmo4 (LIM domain only 4)
- Prodh2 (proline dehydrogenase (oxidase) 2)
- Satb2 (special AT-rich sequence binding protein 2)
- Tns1 (tensin 1)
- Itga7 (integrin alpha 7)
- Slc60a2a (solute carrier family 60 member 2A)
- Pgrmc1 (progesterone receptor membrane component 1)
- Mep1b (meprin 1 beta)
- Bdh2 (3-hydroxybutyrate dehydrogenase, type 2)
- Tmprss2 (transmembrane protease, serine 2)
- Lhx1 (LIM homeobox protein 1)
- Fbp1 (fructose bisphosphatase 1)
- Mapk1 (mitogen-activated protein kinase 1)
- Pcdh9 (protocadherin 9)
- Slc6a20b (solute carrier family 6 (neurotransmitter transporter), member 20B)
- Ptgs2 (prostaglandin-endoperoxide synthase 2)
- Foxj2 (forkhead box J2)
- Hdc (histidine decarboxylase)
- Emx2 (empty spiracles homeobox 2)
- Lama1 (laminin, alpha 1)
- Gk (glycerol kinase)
- Cd83 (CD83 antigen)
- Lzts2 (leucine zipper, putative tumor suppressor 2)
- Acaa1b (acetyl-Coenzyme A acyltransferase 1B)
- Dpep1 (dipeptidase 1)
- Tcf21 (transcription factor 21)
- Ube2k (ubiquitin-conjugating enzyme E2K)
- Id3 (inhibitor of DNA binding 3)
- Vangl2 (VANGL planar cell polarity 2)
- Fgfr2 (fibroblast growth factor receptor 2)
- Fmo2 (flavin containing monooxygenase 2)
- Tesc (tescalcin)
- Cideb (cell death-inducing DNA fragmentation factor, alpha subunit-like effector B)
- Nr1h4 (nuclear receptor subfamily 1, group H, member 4)
- Ano1 (anoctamin 1, calcium activated chloride channel)
- Eda2r (ectodysplasin A2 receptor)
- Nat8f1 (N-acetyltransferase 8 (GCN5-related) family member 1)
- Irx2 (Iroquois homeobox 2)
- Slc52a3 (solute carrier protein family 52, member 3)
- Pcsk9 (proprotein convertase subtilisin/kexin type 9)
- Tfe3 (transcription factor E3)
- Itga8 (integrin alpha 8)
- Trim44 (tripartite motif-containing 44)
- Jag1 (jagged 1)
- Vwa2 (von Willebrand factor A domain containing 2)
- Fgfr1 (fibroblast growth factor receptor 1)
- Vim (vimentin)
- Susd2 (sushi domain containing 2)
- Rorc (RAR-related orphan receptor gamma)
- Stk39 (serine/threonine kinase 39)
- Ptn (pleiotrophin)
- Entpd5 (ectonucleoside triphosphate diphosphohydrolase 5)
- Sema5a (sema domain, seven thrombospondin repeats (type 1 and type 1-like), transmembrane domain (TM) and short cytoplasmic domain, (semaphorin) 5A)
- Slc27a2 (solute carrier family 27 (fatty acid transporter), member 2)
- Phpt1 (phosphohistidine phosphatase 1)
- Tmem72 (transmembrane protein 72)
- Hmox2 (heme oxygenase 2)
- Ttc36 (tetratricopeptide repeat domain 36)
- Elavl1 (ELAV like RNA binding protein 1)
- Slc2a9 (solute carrier family 2 (facilitated glucose transporter), member 9)
- 4833412E19Rik (RIKEN cDNA 4833412E19 gene)
- Trim2 (tripartite motif-containing 2)
- Aqp11 (aquaporin 11)
- Pax8 (paired box 8)
- Cpb2 (carboxypeptidase B2)
- Prdx5 (peroxiredoxin 5)
- Ly6a (lymphocyte antigen 6 family member A)
- Spp2 (secreted phosphoprotein 2)
- Limk2 (LIM domain kinase 2)
- Pter (phosphotriesterase related)
- Hmox1 (heme oxygenase 1)
- Crip2 (cysteine rich protein 2)
- Rnf186 (ring finger protein 186)
- Gpc3 (glypican 3)
- Hnf1b (HNF1 homeobox B)
- Sall1 (spalt like transcription factor 1)
- Aadac (arylacetamide deacetylase)
- Scin (scinderin)
- Slc23a1 (solute carrier family 23 (nucleobase transporters), member 1)
- Mep1a (meprin 1 alpha)
- Tfap2b (transcription factor AP-2 beta)
- Gtf2ird1 (general transcription factor II I repeat domain-containing 1)
- Zbtb7a (zinc finger and BTB domain containing 7a)
- Ccdc86 (coiled-coil domain containing 86)
- Anapc11 (anaphase promoting complex subunit 11)
- Cnnm2 (cyclin M2)
- Sap18 (Sin3A-associated polypeptide 18)
- Zfp91 (zinc finger protein 91)
- Tcn2 (transcobalamin 2)
- Pvalb (parvalbumin)
- Irx1 (Iroquois homeobox 1)
- C2 (complement C2)
- Mxi1 (MAX interactor 1, dimerization protein)
- Ltbp1 (latent transforming growth factor beta binding protein 1)
- Epha1 (Eph receptor A1)
- Papss2 (3'-phosphoadenosine 5'-phosphosulfate synthase 2)
- Wfdc2 (WAP four-disulfide core domain 2)
- Mapk3 (mitogen-activated protein kinase 3)
- Tmt1b (thiol methyltransferase 1B)
- Klf9 (Kruppel-like transcription factor 9)
- Adamts4 (ADAM metallopeptidase with thrombospondin type 1 motif 4)
- Serpina10 (serine (or cysteine) peptidase inhibitor, clade A (alpha-1 antiproteinase, antitrypsin), member 10)
- Unc5cl (unc-5 family C-terminal like)
- Susd3 (sushi domain containing 3)
- Tes (testin LIM domain protein)
- Dstyk (dual serine/threonine and tyrosine protein kinase)
- Id2 (inhibitor of DNA binding 2)
- Gpr176 (G protein-coupled receptor 176)
- Sord (sorbitol dehydrogenase)
- Sigirr (single immunoglobulin and toll-interleukin 1 receptor (TIR) domain)

Structure: renal distal tubule
Identifier: EMAPA:28387
Parent terms: part of cortical renal tubule
Child terms with annotated genes: cortical early distal tubule (106); distal convoluted tubule (79); distal straight tubule of renal cortex (57)
